Congenital Hydrocephalus
Homo sapiens, Enrichr library DisGeNET

Set type: genes associated with a disease
Resource: https://www.disgenet.org

Genes (18):
ADCYAP1, ADCYAP1R1, CCDC88C, CRPPA, DELYQ11, DUSP2, FEN1, FOXC1, FZD3, HTT, HYDIN, IFT122, KLF6, L1CAM, MPDZ, PSMG1, SIN3A, THAS
